Organism: Saccharomyces cerevisiae S288C
Source: Alliance of Genome Resources disease annotations
Evidence codes: ISS sequence or structural similarity

Associated genes (1):
- GLK1 (glucokinase): implicated, ISS based on GCK (Hsa) PMID:37101203; ISS based on GCK (Hsa) PMID:38627865

Further genes annotated to more specific terms (9):
GDH1, VMR1, ESBP6, EMI2, HXK1, HXK2, RIM2, GDH3, ERS1

Disease: hyperinsulinemic hypoglycemia
A carbohydrate metabolic disorder that involves low blood glucose resulting from an excess of insulin.
Identifier: DOID:13317
Synonyms: autosomal recessive hyperinsulinism; familial hyperinsulinism with pancreatic nesidioblastosis; hyperinsulinemia hypoglycemia of infancy; hyperinsulinemic hypoglycemia of infancy; infancy hyperinsulinemia hypoglycemia; islet cell hyperplasia
Parent terms: is a hypoglycemia
Child terms with annotated genes: familial hyperinsulinemic hypoglycemia 7 (2); familial hyperinsulinemic hypoglycemia 3 (4); familial hyperinsulinemic hypoglycemia 6 (2); familial hyperinsulinemic hypoglycemia 1 (1); familial hyperinsulinemic hypoglycemia 8 (1)
